GO term: thioredoxin-dependent peroxiredoxin activity
Species: Sus scrofa
Database: Gene Ontology annotations
Description: Catalysis of the reaction: [thioredoxin]-dithiol + a hydroperoxide = [thioredoxin]-disulfide + an alcohol + H2O.
Identifier: GO:0140824
Parent terms: is a peroxiredoxin activity
Child terms with annotated genes: thioredoxin peroxidase activity (3)
Aspect: molecular function
Evidence codes: IEA electronic annotation; ISS sequence or structural similarity

Genes annotated directly (1):
- PRDX2 (peroxiredoxin 2): enables, IEA; ISS

Genes annotated directly: enables, IEA (5):
A0A8W4F7Q6 PRDX1 PRDX3 PRDX4 PRDX5
